Organism: Aspergillus nidulans FGSC A4
Source: Gene Ontology annotations
Aspect: biological process
Evidence codes: IEA electronic annotation

Genes annotated directly (3):
- rho2 (putative Rho GTPase Rho 2): involved in, IEA
- ANIA_00103 (uncharacterized protein): involved in, IEA
- cpcB (guanine nucleotide-binding protein subunit beta): involved in, IEA

Further genes annotated to more specific terms (1):
- pdeA (3',5'-cyclic-nucleotide phosphodiesterase PDE1)

GO term: negative regulation of glucose mediated signaling pathway
Any process that stops, prevents or reduces the frequency, rate or extent of glucose mediated signaling pathway.
Identifier: GO:1902660
Synonyms: down regulation of glucose mediated signaling pathway; down regulation of glucose mediated signalling; down-regulation of glucose mediated signaling pathway; down-regulation of glucose mediated signalling; downregulation of glucose mediated signaling pathway; downregulation of glucose mediated signalling
Parent terms: is a negative regulation of signal transduction; is a regulation of glucose mediated signaling pathway
Regulates: negatively regulates glucose mediated signaling pathway
Child terms with annotated genes: negative regulation of adenylate cyclase-activating glucose-activated G protein-coupled receptor signaling pathway (1)
